Transcription factor: SOX6 (SRY-box transcription factor 6)
Species: Homo sapiens
Database: ChEA3 tissue library, liver
Content: genes co-expressed with the factor in samples of this tissue

Co-expressed genes (300):
CDCA4P3, XPO7, RP1-34B20.21, CD46P1, TCP11L2, H3C15, H3C14, ACSL6, H2AC14, H2AC19, TENT5C, H2AC4, ABCC13, AC007256.5, H2BC13, CR1L, H2BC18, H2AC11, H2AC16, H2BC11, MARCHF8, E2F2, H3C1, H4C4, H2AC12,
H3C3, TRIM10, H3C2, TRAK2, IFIT1B, H2BC17, H2BC4, TMCC2, RPP40P2, RPL7P31, H2AC17, ABCB10, H2BC3, DCAF12, H2AC15, H3C8, H2BC5, H3C12, SLC22A16, H3C13, H3C7, H2AC13, RP11-208G20.3, H2AC8, H2BC10,
FECH, H2BC7, H2AC20, SGMS1, BEST3, RP11-397J20.1, HECTD4, DDI2, ATG2B, H4C6, FHDC1, H4C13, IL40, SLC4A1, HIGD1AP15, BPGM, RIPOR3, ATRNL1, TBCEL, H2BC6, ZDHHC17, ANKLE1, KIF6, H4C14, MYT1,
EPB42, CPEB4, KCNT2, HBA1, H2BC8, SLC14A1, OSBP2, KCTD9P1, ZIM2, STRADB, KAT2B, H3C11, CLK3, H2AC7, DZIP3, SLC22A4, DPF3, PANK3, PHOSPHO1, RHCE, YOD1, GLRX5, TMEM131L, RNF123, UBR2,
RP11-272L13.2, AC073850.6, KLF1, KDM7A, CLCN5, RP11-427P5.2, HBA2, TSPAN32, H3C6, HEMGN, ZNF451, BTNL10P, RMND5A, SLC22A9, GYPB, RHD, APOB, EPOR, SLC11A2, H2AC21, ANKRD61, YPEL4, TSPO2, KRT1, H2AC25,
DMXL1, GYPA, RBM38, MKLN1, RP11-712B9.6, RP3-354N19.3, TAL1, ALAS2, NATD1, KLF3, SHISA7, GYPE, HIPK1, FBXL4, EIF2S2P5, FRYL, TIGD1, RUNDC3A, TANGO2, CD36, CTC-756D1.1, LCOR, HBM, MON2, GPC5,
GKN2, AHSP, IBA57, DHRS13, PIGQ, CPOX, FABP5P4, CYP19A1, H2BC9, HMBS, FAM178B, UROD, DENND4A, TNRC6B, RP1-232L22__A.1, H4C5, PIM1, ERMAP, WDR26, PDE3B, MOB1B, NHLRC2, TRIM23, CDC27, AC007919.19,
ANKRD30BL, AFF1, UBR3, HERC2P2, NAPEPLD, Z84721.4, HMCN1, ANKRD9, TRIM58, DMTN, INTS6, HBB, RICTOR, EIF5AP2, STK11, BTRC, KANSL1L, INO80D, LMBRD2, XRN1, PTAR1, FBXO7, ZNF37BP, EPB41, N4BP2,
LGR4, ART4, H2BC15, FAM117A, H4C11, FCHO2, E2F4P1, KDM4C, DYRK1A, VCPIP1, CEP192, MYL4, SDE2, H2BC26, TLCD4, AC104389.1, HOOK1, CHD9, CYP3A7-CYP3A51P, MINPP1, ZNF273, RTL1, VPS13A, CYBB, VPS13B,
MAN1A1, GAB1, RPL36P2, ZNF460, ATP8A1, DDHD1, ATP1B2, RP11-737O24.3, TBCK, TAB3, LYL1, CLN5, USP32, LBR, FOXD4L1, YTHDC2, MFSD2B, NDUFAF4P4, CSRNP3, KATNAL1, SNRPGP18, USP38, ZNF280D, RNF19A, BPIFA3,
ACSL4, MFHAS1, SNX13, COL25A1, ATAD2B, USP15, DPYD, SPTB, DMAC1P1, H4C9, KEL, BLVRB, TNS1, FOXP2, USP12, ARHGEF12, ZBTB10, CA8, AC022819.1, SPG11, SP3, ICAM4, GPCPD1, HERC2P9, LPIN2,
BACH1, CTB-127M13.1, RP4-809F4.1, TRIM33, WDR7, PIK3C2G, NT5DC4, DUSP21, ITIH2, RP1-137F1.3, SESN3, H4C2, MTMR3, HBZ, ETNK1, HMGCS1, MORC3, TCEAL5, BMP10, H4C16, PRDX2, MBNL3, AGO2, SERINC5, ZNF776
